Organism: Drosophila melanogaster
Source: Alliance of Genome Resources curated wild-type expression

Genes expressed here (1):
- fru (fruitless): (adult stage, in situ reporter) PMID:20832311

Structure: adult fruitless pIP-f neuron
Adult fruitless neuron with its soma in the posterior inferior protocerebrum (Cachero et al., 2010). There is one of these cells per hemisphere and it is not sexually dimorphic (Cachero et al., 2010). Its arbors extend medially and dorsally (Cachero et al., 2010).
Identifier: FBbt:00110489
Synonyms: fru-pIP-f; pIP-f neuron
Parent terms: is a supraesophageal ganglion neuron; is a fruitless expressing neuron; is a adult CNS neuron
